Organism: Homo sapiens
Source: Harmonizome dataset TargetScan Predicted Conserved microRNA Targets
Set type: microRNA
Association: target gene-microRNA associations predicted using conserved miRNA seed sequences
Measurement: association by computational motif search

Genes (205):
TMED2, WNK3, FANCM, CACNA2D2, SLC25A26, SPARCL1, SLC2A12, KCNN2, JMJD1C, SMIM18, ACOT13, DYNAP, SPOPL, VAMP4, MYB, CAMK2D, LCORL, SLC4A5, APBB2, CNOT7, E2F3, DDX3X, MLANA, SATB2, EDNRB,
IER5L, SOSTDC1, LRTOMT, NT5C1B, CPA4, IL20RB, ASF1B, IGSF3, CENPO, PROX1, WIPI2, SOX4, RABGAP1, LRRC57, HCN1, PLN, LRP8, PHB1, CDC23, TRPC1, GALC, CAMSAP2, GFPT1, HMGN2, SPTLC3,
FBXO32, BSDC1, ESR1, BRWD3, SERBP1, ADARB2, IRX2, SFXN5, CCDC186, RAD23B, GLB1, SERPINE1, PCGF3, MTCP1, OST4, PRRG1, RPA1, DCBLD2, FGF14, LIFR, MIEF1, ZNF148, ZBTB34, TRAF3, KMT2C,
CHST11, PICALM, CDH2, CACNG7, SOX5, RBIS, CLTC, GNG4, STAG3L4, GABRB1, NASP, NHLH2, MEX3D, DMRT3, KIAA1549, CTBP2, TARDBP, UQCRB, LHX3, HEPHL1, ZPLD1, BAZ1B, EIF2S1, ARHGEF26, MBNL2,
B4GALNT1, LRRTM2, SRGAP2, PAN3, SMCO4, FAM76B, ERO1B, MECP2, DTHD1, DDN, MAPK14, UBE2H, MRI1, NLK, PKD2, MIER3, YY1, ZHX3, METTL8, ENY2, ZNF106, PPP2R5E, ROBO2, MAML3, QKI,
BCL11A, NFYC, GJA3, NT5C2, CBLL1, FIGN, GNAI3, ATP2B1, CPEB4, MAN2A2, ANGPT2, SLC40A1, MIPOL1, CPEB2, C1orf122, KLF12, EPHA5, FMNL3, NECAB1, PIP4P1, ZCCHC3, NOTCH3, CXCL12, MAPT, RASGEF1A,
NWD1, FZD7, SYT1, CCNT2, DCX, CMTM4, FXYD6, NFYB, GTPBP2, SIK2, ARHGAP5, TBCEL, MIER2, VPS53, ZRANB1, TMEM64, GRM5, AEBP2, NOVA1, USP47, KMT2A, PTGFR, TRIB2, MARCHF3, TNFRSF19,
UNC5D, CORO2A, TXLNA, AMOTL1, SS18L1, FOXK1, SYT13, TBC1D30, ARID1B, MSRB3, RRAGD, ERCC4, PTPN3, MCTP2, TMEM135, RICTOR, KCNN3, IGF1, PAPPA, H6PD, AMER1, SHISA9, SHC3, L2HGDH, TNRC6B,
SHANK2, SHISA7, ACVR1B, PURB, SLC24A2

Gene list: hsa-miR-3616-5p
Link: http://www.targetscan.org/cgi-bin/targetscan/vert_70/targetscan.cgi?mirg=hsa-miR-3616-5p
